glucuronokinase activity
Danio rerio, Gene Ontology annotations

Catalysis of the reaction: D-glucuronate + ATP = 1-phospho-alpha-D-glucuronate + ADP + 2 H+.

Identifier: GO:0047940
Parent terms: is a kinase activity; is a phosphotransferase activity, alcohol group as acceptor
Aspect: molecular function
Evidence codes: IBA biological aspect of ancestor; IDA direct assay

Genes annotated directly (1):
- gkup (glucuronokinase with putative uridyl pyrophosphorylase): enables, IDA PMID:24586965; IBA
